Gene set: TG(18:1(11Z)/22:5(7Z,10Z,13Z,16Z,19Z)/20:3n6)
Species: Homo sapiens
Database: Harmonizome dataset HMDB Metabolites of Enzymes
Link: http://www.hmdb.ca/metabolites/HMDB49648
Set type: metabolite
Association: protein-metabolite associations by manual literature curation
Measurement: association by literature curation

Genes (34):
APOA1, APOA4, APOA5, APOB, APOC3, APOE, CD36, CEL, CES1, CETP, CPT1A, CPT1B, CPT2, DGAT1, DGAT2, LIPA, LIPC, LIPE, LIPF, LIPG, LPL, MGLL, MOGAT1, MOGAT2, MOGAT3,
MTTP, P4HB, PLB1, PNLIP, PNLIPRP1, PNLIPRP2, PNPLA3, PNPLA4, SLC27A1
